Organism: Danio rerio
Source: Alliance of Genome Resources disease annotations
Evidence codes: IEA electronic annotation

Associated genes (4):
- htra1a (HtrA serine peptidase 1a): implicated via orthology, IEA based on HTRA1 (Hsa)
- htra1b (HtrA serine peptidase 1b): implicated via orthology, IEA based on HTRA1 (Hsa)
- prph2a (peripherin 2a (retinal degeneration, slow)): implicated via orthology, IEA based on PRPH2 (Hsa)
- prph2b (peripherin 2b (retinal degeneration, slow)): implicated via orthology, IEA based on PRPH2 (Hsa)

Further genes annotated to more specific terms (2):
ctnna1, mapkapk3

Disease: patterned macular dystrophy
A macular degeneration characterized by abnormal accumulation of lipofuscin in the retinal pigment epithelium in a distinct pattern, patterns include; reticular ('fishnet-like'), macroreticular ('spider-shaped'), and butterfly-shaped.
Identifier: DOID:0060863
Synonyms: butterfly dystrophy of retinal pigment epithelium; butterfly-shaped pigmentary macular dystrophy; butterfly-shaped pigment dystrophy of the fovea; patterned dystrophy of retinal pigment epithelium
Parent terms: is a dystrophies primarily involving the retinal pigment epithelium; is a macular degeneration
Child terms with annotated genes: patterned macular dystrophy 2 (1); patterned macular dystrophy 3 (1); patterned macular dystrophy 1 (2)
